notochord formation
Gallus gallus, Gene Ontology annotations

The formation of the notochord from the chordamesoderm. The notochord is composed of large cells packed within a firm connective tissue sheath and is found in all chordates at the ventral surface of the neural tube. In vertebrates, the notochord contributes to the vertebral column.

Identifier: GO:0014028
Parent terms: is a anatomical structure formation involved in morphogenesis; part of nervous system development; part of notochord morphogenesis
Aspect: biological process
Evidence codes: IEA electronic annotation

Genes annotated directly (3):
- NOTO (notochord homeobox): involved in, IEA
- CRB2 (crumbs 2, cell polarity complex component): involved in, IEA
- GNOT2 (Gnot2 homeodomain protein): involved in, IEA
